# FOXM1 (part 2 of 3)

Organism: Homo sapiens
Source: Harmonizome dataset ENCODE Transcription Factor Targets
Set type: transcription factor
Association: target gene-transcription factor associations by binding of transcription factor near transcription start site of gene
Measurement: transcription factor DNA-binding by ChIP-seq

forkhead box M1. The protein encoded by this gene is a transcriptional activator involved in cell proliferation. The encoded protein is phosphorylated in M phase and regulates the expression of several cell cycle genes, such as cyclin B1 and cyclin D1. Several transcript variants encoding different isoforms have been found for this gene. [provided by RefSeq, Jul 2011] (NCBI Entrez Gene Database, 2305)

Genes, continued:
GOSR2 GEMIN8P4 PABPC1L POLDIP3 HSPA6 DHX33 EYA3 MYEF2 RPL22L1 TXNIP SAC3D1 ARL16 C1R FAM185A SSR4 RTL10 SAXO2 DHFR2 ANKRD54 PYCR3 ZBTB18 ASPM NFYB GIMAP2 SLC2A6
TRMT10C MAP3K6 ZMYND11 HROB TACC3 INIP KATNIP ZFHX4 CREBL2 RAD23B CCDC88C SNORD22 LOC100288911 PCLAF FLJ21408 PCNA POLE JMJD6 PIEZO2 VMA22 GGPS1 PRR7 ATXN3 PLOD1 E2F2
ST7L STYXL1 RPP25L VIRMA EMX1 TUBGCP2 BZW2 DIS3L2 POLRMT ORC6 ABCB4 SNORD45C SCAI NOL11 LOC642846 ZFHX2 CHPT1 TTC39C FGF14-IT1 ACOXL VTRNA1-3 FAABTP H3C2 ZNF671 RPL21
SNX27 RUNX3 RNF214 FBXO28 SLC20A2 SH3RF3 TRMO MCCC2 MIR3678 MIR9-1 CASP8 MRPL17 PALS2 SLC7A5P1 ADAM9 TMEM141 NDC80 POLR1G MARS1 ZNF366 GTF2IRD2B MEPCE ZSCAN32 TNPO2 LRRFIP2
LOC100130987 TAF5L HOXB6 SNX8 SLC25A38 EZR FANCM RMND5A ADD2 TRNT1 TRA2A MGC72080 ACTL10 MSL2 B9D2 ARF4 CLYBL FNDC8 MRPS30 ZNF331 SLC37A2 GNG2 EMB MBD6 PICALM
LOC400958 PYM1 REL LRRC59 RNGTT G6PD ADAM8 POLD3 DNAJB11 RREB1 IQCB1 C2orf76 TADA3 ZRANB3 TNFRSF8 MRPL37 SIN3A CDC42EP2 NACC1 RAF1 CIAPIN1 LOC100289561 ZMYM6 YTHDC2 YBX3
FIP1L1 PLAAT4 SRGN RAET1K ALDH16A1 PAGR1 RUVBL1 RAB33B PIK3R3 IRF2BPL UHRF1 TRIM2 ABCA12 MRPL13 TARS2 MIR132 APPL2 RUVBL2 ZCCHC7 SLC7A6 PMF1-BGLAP MYL6B FBL CBX3 PPAN-P2RY11
ZBTB33 YIF1A GPHRA PRMT7 OFD1 ENY2 IRF9 MBIP ILK CYTH1 LOC91450 ARHGEF39 RPL22 ANAPC2 PHLDA1 MIR99A ZC3H12C MAGOHB MAK IRF1 COPS7A COMMD7 ECHDC2 ADD1 NOC3L
DPP8 PHF14 PRSS21 EID1 ZNF692 METTL4 CUEDC1 ACADSB RRM1 PABPC4 ATP5MC3 PHKB ABCC11 ZNF318 FAM27C MAMSTR LOC145783 CFAP77 WASHC4 LOC100505912 GGNBP2 SLFN12L PTRH2 SACM1L S100A10
MOB3A STT3A SEPTIN7 HMBS QARS FPGT KDM2A FAM184A NAA20 CTIF MRPL12 LIMS4 SHC1 GYS1 MZT2B NHLRC1 C22orf46P GBA1 LOC100506804 CCL5 NOP58 ZBTB6 PPIA COX19 TMEM131
RPL38 DHTKD1 GATC TIFA SRSF3 KIAA0586 TBC1D5 NPC1 DYM MIR1292 SNRPC ZZZ3 POR SF3A1 SNRNP40 NCK2 TNK2 SERTAD3 ING1 LOC100132352 PSMC3IP GPAM GEMIN5 DCDC1 SENP6
WDR45B TSPAN31 DNAJC2 ZNF236 RPL27A BRK1 RAC2 ZFX DICER1-AS1 LRWD1 NF2 MIR4530 CNST COMMD8 PPP4C NMU BAZ1B C1QTNF6 ZFAND2A MPG MIR658 LRIF1 OSGIN2 CXCR5 MRPL33
PIK3AP1 CD68 NCBP1 ING2 RAB10 MAP1LC3B ELL2 FXR2 TRMT1L SLCO4C1 TNFSF4 CENPV EPHB1 FOXJ3 VPS26C PLA2G6 DTWD1 MIR3661 MIR3655 TET2 CEP295 CEP63 ASTL RPS23 MKRN1
COPS4 PTGES2 ETFDH ATF6B IDNK FBXW5 PIK3CD-AS1 POLR2M ARHGEF18 MEAK7 DNAJA1 C10orf95 MBNL2 DYRK3 OLFML3 NSD1 CLTB KCNJ5 RHOH SLC9A8 SMAD6 CTC1 KIFBP PFKM MIR760
EIF2AK1 GPER1 GRIN3B PAIP1 IGSF9 DENND5A DDX59 H3C14 UQCRH IPO7 GMEB1 GET4 STMN1 MIR3680-1 ALYREF AUP1 CNPY2 NDUFB7 FOXN2 ZFP1 PTCD2 TNFRSF11B MORF4L2 FIG4 GBP4
WBP1 MSTO2P MRM1 USO1 DAPK3 TRIM5 GSTP1 SDHAF2 HIKESHI VPS33A MIR548C COMMD6 ZNF132 CDKN3 GLG1 AGTPBP1 EIF4A1 SPRYD4 DDX55 SLX9 ABCC10 KCMF1 ARL5A C1orf53 API5
CPAP H2AC13 MYL12A TNFSF14 PNPLA6 SNORD105 KLHL17 ZNF148 FANCF ZBED6 DZIP3 BUB1 NCKAP5L MIR124-3 ZSCAN29 SCAF8 GSTO2 CBLB SCD SMARCAD1 PPP6R2 TESPA1 PPP3CA HUS1 TANK
RHOU SNAPIN SLC25A51 LTBP1 PLD3 MAML2 IRF2BP1 RNF121 WDR44 CCN5 DNAJC15 LCMT2 SNORD35B ERP29 QKI SLAMF7 SPTY2D1 COG8 EIF3F DNAJC9 LCN10 RPLP0 TRIM7 GPR155 MAPK1IP1L
ZFAND1 CHP1 CDR2 N4BP2L2 RPL10 RAPGEF6 NFKBIZ NTMT1 ACAD9 KAT7 ANKRD36 SHKBP1 EGR3 RGPD5 NIN NSA2 SPSB2 UMPS RCL1 TMEM105 WDR31 CLDND2 LONP1 TSPAN17 GPR55
PET100 APOBEC3G TGM2 MIR92B SLC16A6 H2BC21 MIR3917 SNORD12B USP30 LINC02694 EFEMP2 CENPK SEMA5A CCN2 DPP9 ZNF286A CA11 MIR4666A TPD52L1 RNF115 TAB3 C15orf40 PCMTD1 SEC24A KCTD20
FTL CYCS HNRNPR ORC3 GRM8 GLB1L MIR4781 APBA3 PASK RBM26-AS1 GTF2H2B LURAP1L ZNF354A FERRY3 ZNF276 ZDHHC12 SELENOI AFG2A SLFN5 VAV3 ELMOD2 SRSF9 PEG10 TNFSF13B NOL4L
BBS5 NR2C2 PDE7A ETV5 TOMM70 WDR20 HADHA SRFBP1 FTSJ3 DMWD PARN MED17 TBC1D2 LIG1 RP9 ZNF785 RPL17 H3C10 RNASE4 PPP2R1A OSGEPL1 ZSCAN31 MON1B NOP14 RCOR3
SNORD89 TERF1 TM7SF2 TFB2M CCDC88B IPO9 COQ4 CEP131 LOC100507373 RUBCN MIR1207 SNX13 C3orf18 SPTBN5 EML3 FARSB PCDHGB7 INTS12 OTUD5 TMEM38A HEG1 ALPK1 PKIA USF2 NUCB2
CTCF SH3BGRL3 ARFGAP3 SHROOM3 PDXDC1 ELP1 ZNF490 SNORD75 GTPBP4 DAAM1 GPR150 PCMT1 PTPRC MANEA CDK10 ST8SIA1 VTI1A CUL4A HERC5 FBXL8 RAD51D ERG28 S100A13 SLC16A13 TXNDC17
PDCD6 KIFC2 CISH VOPP1 TRAPPC6A PPP4R3A GPR18 RNF146 LOC100133920 RAD51B SLC43A3 MARCKSL1 TMEM177 CDCA3 HDGF CCNJ PRKCE CCNT1 FUBP1 CFAP68 MIR663A FEM1A BNIP1 RPL26L1 PSMB8
GAPDH TYMS SMC2 SDC1 ATAD5 DDX41 PIP4P1 COA1 FAM174C SNHG29 THUMPD1 RPUSD4 NUDT8 SOX9 PRKRA SNORD38B ZSCAN25 NFATC2IP TAF15 CENPU RNF216P1 SCNN1G MORN1 CIRBP SNAP23
DDX39A CDKL3 PSMC1 HCFC2 ENC1 CCDC167 NAP1L4 CARD11 SUPT7L TMEM11 MED30 CFLAR-AS1 LOC100132356 CDC42EP3 POLR2E SMARCC1 NDUFA7 CBR3 ANXA2P2 WDR38 ZNF700 WDCP MTFR1 ATG101 GRINA
C1orf54 MRPL48 CENPBD1P LUC7L TRIM69 PSAT1 NEMP1 FAM225A PAF1 PFKFB4 MCMBP RPL27 SGF29 WSB1 SLC7A6OS ZNF70 ERICH6 PYGO2 NANOS1 PARG FSCN1 PRRT2 OCLN PUS3 SEMA4A
LOC284648 TRAM1 DNAJC28 SAE1 MIS18BP1 NUP155 TPGS2 EHMT1 ANKHD1 ITPKC RUSF1 ADAT2 SLC25A5-AS1 PILRA PMEL MRFAP1L1 CHLSN CASP6 TTC33 NEK10 USP18 TAF6L SERINC5 PMS2P5 SPAG16
SLC38A9 STAG3L1 ZPBP2 SRA1 SIK1 CNDP2 TTC32 ANKRA2 PUM1 TBC1D10C ACTR1B VPS13C BANK1 HSPBAP1 DERL3 ZNF397 UBE2Q1 DAG1 SAMD8 SEC22A DLST ZNHIT6 TPP2 SPAG9 SPTLC2
CCDC47 NUDT19 SNORD114-2 ACOT8 RPS15A CYTIP GTF2A1 KCTD2 RDM1 ATAD1 CSNK1G1 DDHD1 ERMARD MYB ATG12 ELOA STAG3L3 RAB4B RBM19 C19orf25 VEGFA LUC7L2 SEC16A KMT2A GGT7
RBM15B CALU UXT KRTAP3-1 SMAD2 ZBTB3 KCNH4 B2M CARMIL2 ZNRF2 TMEM168 ALCAM HYCC2 PTTG1IP MMD TIMM23 ZSCAN21 KLHL8 MS4A6A ABR KCNN2 PRELID1 ZNF350 LOC648987 BICRA
PXK FDXACB1 KCNN4 HOOK2 EGR1 GSAP NKAPD1 TOMM40 XRCC3 SNORD59A LSM1 PXMP2 RNF151 FSIP2 RAB28 NCF1B ERN1 RP9P TAF1B NOTCH1 FAM217B MORF4L1 SNRPA1 SNRNP200 PROSER1
MIR4672 RRN3P2 LOC728175 COMMD9 SF3B1 APOM ATP6V0A1 MED7 PTPRCAP ANKRD36B MIR30A AMACR SNORA21 ATL3 CTBP1 PSMC3 NSFL1C LOC653486 THAP5 CD6 LRRC41 UFSP1 SEPTIN7P2 LCMT1 ZNF780B
CLEC7A KIAA0753 MOSPD2 DUT COL8A2 ATXN1L P4HA1 UQCC4 PRXL2A CLUHP3 ADGRF3 STRIP1 MAP3K8 ORMDL1 SPHK1 LRRC25 DNAJC3 JMJD8 CAST ERBIN PSRC1 CKLF KDELR1 PLEKHJ1 H2AC19
ENTPD5 SRSF1 TARBP2 CEP68 MOB3B ARHGDIA ATF7IP2 ABHD5 LOC100128076 FGF8 VIPR1 LINC00336 ZFP62 LYPD1 DHX37 TTC9 SNORD47 UBTF IZUMO4 DISP3 TIMM22 PMF1 GP1BA TBL2 UBP1
UNK PCGF5 ARMC10 SPRYD3 SNORD25 REEP5 BORCS8 KMT2D PIM3 TMEM179B TAF6 GALT POLR1A RSL1D1 POC5 TEN1 EAF2 LRP10 VPS26B HEMK1 SGPP2 PRKACA CYTH3 KIN MIR196A1
DOC2GP H2BC8 GIPR GTF2H2 INTS7 RNF123 KMT2E SNORD33 RNFT2 UQCR11 PVRIG ATP5IF1 P2RY8 MAP2K5 GORASP1 NCRUPAR ZFYVE27 NUDT3 NR1H2 CDCA7L MAP3K14 HEXA STX19 SKA2 BCAS3
BCAT2 TP53BP1 MIR191 ORC5 JAK2 ATG4C NAA40 RAB3A GCFC2 CNN2 ATG14 HEXIM1 OSBPL9 DNAJC13 ALG14 RPS19 EXOSC7 CARM1 NIPAL1 SLC25A30 DOCK10 JMJD7-PLA2G4B LSM7 TIGAR PRIM1
POLR3H CHD4 DCLRE1C PRDX5 FBXO9 NXT2 ACBD3 MVB12A DMAC2 GINM1 RAP2C RPS27L TMEM94 PPCS PJA2 ZBTB17 ZNF277 MIR638 DYNC1LI1 GRIPAP1 CCDC59 DHDDS PSMB5 MLF2 PPP1R15A
TTC23 C12orf57 ZNF22 HCG18 BBS1 H4C4 PPIL3 EMC7 ZNF91 HDHD2 ANKIB1 TLR10 PLPP6 RIOX2 NQO1 NUDT15 ENO3 SWT1 TSNAX SNORA44 GNPDA2 SBDS CFAP70 SLC25A22 ZFYVE21
SNORD105B RPP14 SLC39A9 NMRAL2P CSE1L ASAH2B KLHL5 UBE2D1 NCF1 MRPL1 CD27 SLF1 SMIM8 FLVCR1 AURKAIP1 RTN3 SPECC1 RAPGEF3 H2AC25 RASA3 ABRAXAS1 INTS14 SCARB1 LMLN NCF4
ZNF850 TSTD2 CDCA5 STRAP VTA1 MS4A7 ZNF273 PPARGC1B LYSMD4 STRN3 NUP54 TMEM205 SIAH2 VCP ZNF843 F11R FTH1 PELO OAS3 PSME3 SMAP1 LMTK2 CHCT1 RPL12 HSH2D
TRAPPC11 WNT10A NDUFS7 PIM2 IDH3G PIGY PHF23 LBX2 DUSP6 TBC1D4 AHCYL2 MRPS23 LBH AQP7P3 BTG3 C2CD5 TMEM131L GSK3B CHTF8 SCAND1 NUB1 CENPM LOC100132891 RPF1 ELK3
SRR PLAGL2 CFAP251 ATG16L2 GATA3 AP2A2 GOLGA4 COMMD10 PIM1 PELI1 SEC62 PMFBP1 TSLIG3C PTPRE ANKRD13B DHCR24 TRDMT1 FSIP1 USP12 SASH3 KRI1 RNF8 GEMIN6 SMC1A ATF6
CPD TPI1 ZNF296 TRABD2A COXFA4 TMEM143 ABITRAM OTUB2 TOP2B NCBP3 SRSF2 EEF1E1 TEX264 POM121 RAB5A SPATA33 UBQLN4 POMK TAF3 TBC1D8 LENG1 DCUN1D5 DLEU1 PSME2 ZHX1-C8orf76
MPLKIP SNORD87 MIR4638 ZNF555 H2BC17 NR1H3 LOC283922 WDR18 ELOVL1 CRTC2 EDN1 EIF4ENIF1 FOSL2 GOLGA1 ESRP1 ARV1 ALDOA SPAG8 COL26A1 ELP2 RPL15 MMS22L HIC1 MAEA GNL3L
ADSL LTBP2 ACOT13 PSMD14 KCTD6 HTT-AS SREK1IP1 PPP1R35 FCHO1 CHD8 ELAC2 RASGRP1 LINC02210 ATP6V1F ACBD5 GRHPR KCNA2 OXTR BNIP2 AMD1 FOXK2 ZNF213 UTP23 RSBN1 PXMP4
SMIM26 SUZ12 TMEM101 INTS6L HSPA13 ZNF326 SNORD74 ZNF266 PANK3 DPH6 SNX29 ORAI2 ZNF611 PFDN5 ADCY4 SPIDR CFAP206 NAA38 CMAHP RAD51L3-RFFL BUD23 ZFAND4 MORN2 KMT5A MED22
IFIT3 EIF4B CDCA8 TRIM59 TRIM28 CEACAM5 TSPAN4 PDZD11 SF3B3 TBC1D12 POLI ZNF324 TFIP11 GLUD1 MIR4646 PRUNE1 TRMT10A NCOA7 NDUFAF8 RASGEF1B E2F1 ABHD12 BAD PARP1 SPOPL
LOC100130880 RPL8 WIPI1 ACAP3 AKAP11 SAP30 GOLGA7 MTRNR2L1 MYBBP1A ZNF808 PYCARD TSNARE1 VIPAS39 CD2BP2 RBX1 DOCK4 SDF2L1 SERPINI1 CIITA CLEC17A MTA2 PSMC6 FLT3LG LOC100505622 SLC49A4
HJURP CCL1 ABCB10 ABCA7 AMMECR1L FANCD2 SNORA13 MRPS11 RNF125 CELSR3 RIC8A KCTD5 ZDHHC6 NCOR1 GTF3C2 SLC15A4 MARCHF5 ST20 KIAA1586 ARHGAP19 PSTPIP1 TARS3 UQCRQ TCAIM GEN1
RPE GLS RABGAP1 PHB2 HNRNPD ATIC TMEM59 LLGL2 KLF1 HECA MIRLET7BHG IRF3 STAG2 LOC100130298 FRMD6-AS1 TBX10 MPEG1 POFUT1 SLC25A23 INKA1 CWC27 SMPD4 UFSP2 FLAD1 ASB6
TM2D1 SAMSN1 KCTD7 GAK RPGRIP1L H2AC8 MIR941-1 TMEM129 CNOT6L IL2RG CMKLR1 TPP1 CCDC102A FASTKD4 ZNF460 RPL32P3 CALCOCO1 NAT10 CNOT11 SPTSSB TST TMEM102 GFOD2 PCDHGC3 ATRN
USP39 TMEM245 DYNC2I1 SPTAN1 WDR25 RFC4 SAFB2 UCHL5 HORMAD2 TSC22D4 C1QBP STRBP TIMP1 FZD2 TACO1 ABCD3 FLNB PFDN4 FDXR ANAPC13 GPATCH8 UBR5 MGA ADI1 FAM32A
SIVA1 EFCAB7 SP2 MAN2C1 ZNF547 RPS29 TTC23L KIF20B TRAPPC6B KHK SNHG7 ANXA4 RRP12 URM1 CDK5 SCAF11 EPRS1 SNORD50B CLDN12 KAT2B DTX3L MIR3131 ENDOD1 H4C6 CDON
CCDC50 GTPBP10 OMA1 PLOD3 MCTS1 NR2F1 SZRD1 UHRF2 TRIM33 MTMR3 MIR3928 GTPBP2 LINC02909 IFT81 TEX261 FGF2 MRTFA NUDT1 ANP32B TRIR SNORD100 SUV39H1 SNORD37 ZNF596 TMEM138
PSMB2 SIGLEC10 BRAT1 DUS3L SNORA48 EXOSC1 LAX1 NOL10 PPP1R13L ARGLU1 SEMA7A FCF1 USF3 SNHG8 SCAND2P KLHL42 FAAP100 SNORD58A MIR4678 TXLNG VPS4A IFNAR1 CCDC83 PILRB PROB1
SLC39A1 ITFG1 NIBAN3 AMPD2 FCSK ZNF200 BABAM1 U2AF1L4 SUGT1 MRPL32 OCIAD1 CRLF3 MTRF1 DDIT4 TSC22D1 TARS1 PUM3 CFAP45 AGPAT5 GPR84 CTDSP2 PAK1 ZNF33A OAZ1 NRBF2
YAE1 ACTR8 PARP8 DOLPP1 TLN2 MIR23AHG PROSER3 RPL9 RIC8B NME2 CCNT2 LOC284632 IFT56 HDAC6 CDC40 FYB2 RABIF CCNA1 ATP5ME LUZP1 NXN TAMM41 TTC9C SLC41A2 AP3D1
TYW3 AIP MMAA ARFGEF2 USP53 ZNF782 MAN1A2 MGAT4A ARHGAP19-SLIT1 RUMY2 LYRM1 R3HDM1 UBXN11 FBXO42 PWWP2A ENO1-AS1 NBR1 NEIL3 UBE2D2 TFPT HNRNPA1 PRKACB ST20-MTHFS NELFB KBTBD7
CLTC THOC2 MRPL15 PDXDC2P-NPIPB14P IVL ACAT2 PRKRIP1 IKBKG GPR180 RDH14 TRMU ZNF814 KPNB1 TPMT NPAS4 HMHB1 CLOCK SEC22B CCDC97 ATP1A1-AS1 CENPO SYNGAP1 EPHB6 ZNF263 FOXM1
LOC344967 COA4 ZNF17 NDST2 HECTD3 TXLNA CCDC174 RXFP3 CSPP1 OBI1 ZHX1 LOC63930 RMP64 AP5M1 SHQ1 ZNF184 ZNF362 PRDX1 RPN1 C19orf47 CLCN3 KCND2 THAP12 KCTD11 BLZF1
BIRC6 CCNF HNMT LYSET POLR3A SNAP47 TCP11 AFTPH STK24 LANCL2 COX11 MIR4522 DHX29 GNAI2 DCP2 CFAP61 ZDHHC16 POGLUT1 BRD8 ARHGAP31 HCCS CLNS1A THBS3 PIBF1 MYL5
CCL4L1 EIF2AK3 UTP20 EML2 SNAPC3 HMGCR NIPBL TMEM135 TMCO6 NKG7 SOX12 PNKP MREG RABEPK MRPS18C RPL36AL SPCS2 TAOK2 RCN1 HIVEP1 PC STEAP1B PLPP2 MGAT5 CIRBP-AS1
LTAP1 DSCR9 TERC PPP1R16B ACKR3 HEATR5B TIPIN LOC339803 ZCWPW1 SERF2 RTRAF NCLN C16orf95 PIGF UNG HSPA8 UBE2V2 SHPK PLD1 ADGRG5 E4F1 ZNF576 MAP3K10 ADPRM KLF13
MRPL18 BYSL GALNT7 DNAJC27 GALK2 DSN1 ITGB7 VPS35 CIMAP1B CDH17 PRMT2IP LIMD2 TMUB1 MTMR11 SLC26A11 LRRC45 RPL23A SH3GLB2 SUB1 AP4S1 TNRC18 TK1 PRDX6 SLC44A2 CPSF2
ZNF444 HNF1A-AS1 ASAH1 SLC2A4 CSNK1D RPL23AP53 PRKAG1 NEAT1 ZFYVE26 MYH10 AASDHPPT ZWILCH LILRB1 FABP5P3 PSMA2 SSB APIP BTG2 SEPSECS INO80E CHST11 RALBP1 C11orf65 REPIN1 IGFN1
VPS45 NOB1 RBMXL1 GDF9 PI4K2B LAMTOR3 MAP1LC3B2 HRCT1 INTS4 HSPB6 IQCC RPL32 SREBF1 MRPL4 CXXC4 NSMCE2 PCNX1 PHTF2 VPS37C OR6K3 ANKRD22 LOC728730 LOC374443 SEPTIN7P9 CXorf38
ZNF234 COQ3 TPRA1 MINDY1 ECHS1 MARF1 FKBP11 TUBG1 IKBIP RFTN1 SNORD36B RRP7A GSE1 SENP7 FOXJ1 RPL10A PRPF8 RNASEK-C17orf49 DNAAF2 LCP1 POLD2 CZIB EPS8L2 KRT8 EMG1
LPIN3 AMIGO3 POLQ RACGAP1 ADISSP MIR20A SNORA80B NR2F2 SYF2 ADAR FAM220A HOXC5 PREPL MIR612 MIR615 FBXL3 EED FUCA2 OR2T2 PWP2 CBL EIF1AD MYO1C GALNS BTF3L4
SRSF7 KMO POGZ GABPA CKLF-CMTM1 RBL2 NME6 DDX10 C18orf54 GCH1 IKZF5 SDE2 EEF1AKMT3 LOC100506207 CD38 DDHD2 ATG7 SGMS1 H2AC4 CLASP1 DDX17 MYPOP FBXL22 ENDOG MYH7B
CIP2A RPL17-C18orf32 ZNF433 HYAL3 TRAPPC12 TTLL11 NAMPT SPATA6L CFAP58 P4HTM UTP25 DPH3 RMRP ARL14EP STAT1 FKTN SLC35G1 RNASEH2A APOA1 DYNLT2 UBE2J2 ANKRD33B WDR13 FLCN BLOC1S1-RDH5
TACSTD2 MST1P2 MTCH1 FBN1 MIR23A DIAPH3 CCAR2 HSD17B12 ZNF76 CCR8 RCC1 NCF2 LARS1 PLEKHG7 MON1A DVL2 KBTBD8 COMMD2 DNAJC30 TMEM154 ALG3 TCAF1 CENPE OSR2 SNORD56B
UPF1 TMEM156 UVSSA ARHGAP21 ESR1 GOSR1 SPHK2 C1orf174 CD70 SLC46A3 HERC1 CPNE8 PCNX3 DECR1 ZDHHC20 SMAD3 LSM14A PRDM1 MAP2K7 ICE1 DBNL TEDC1 DCAF13 KYAT1 CDC14A
UBR4 FIMP1 MIR4738 CRIM1 P3H1 FERMT3 OGFOD2 HSDL2 IL10RA H1-10 KIF18A ATXN1 SH3BGRL FAT2 RPL19 RGS14 CTNS CORO1C DKC1 PEX2 TUBD1 PTPRF RAC1 LPAR5 LRCH1
TIGD1 ZNF844 FAM241A SLC27A4 DNAL1 SNTB2 TRAF6 MTFR1L TMEM161A STXBP5 COMMD5 ARPC1B TP63 SALL4 ZWINT JUNB OIP5 TRAF5 VPS13B USP2 INO80D SPATA4 MFNG ACTR6 CENPL
ENSA SLC25A45 DKK1 ZBP1 BCL7B DAP3 LIME1 LSM12 SAMD15 ZNF141 PPA2 ITGB1BP1 ZNF416 TMEM33 P2RY10 LAMTOR4 NEUROG2 ERCC8 SLC7A11 CDC25B AMDHD2 ATP6V1H SLC10A7 LOC646938 LOC100506023
SPIB RIGI ZNF668 PKNOX1 NARS1 GPSM2 SPART-AS1 PLRG1 VDAC3 C5orf24 GSTA4 SPAG6 MKKS SUCLG1 UBR7 ZNF768 BAZ2A ACTA2 MBOAT1 SELENOM CHD3 NCKAP1L ELAC1 CHURC1 IL1RN
UGP2 GLB1 CHRAC1 CAAP1 FBXL13 PRMT9 PLAAT2 BCL9L RAB21 IDUA MCL1 KMT2C MIR141 MARS2 LINC00426 LUZP6 NRSN2 YIPF2 TDRKH SPACA9 NUDCD3 POLE3 XPNPEP3 EXOSC5 COQ7
RELT ABCC5 PTDSS1 LRRC8A UVRAG MIR4323 KIZ POC1A PHF8 CEBPE TMX2 HDLBP GRK2 CTSO GFOD1 NUP43 SPRING1 CCT7 H2BC7 IER2 TRAF2 NT5C2 MMAB RAB29 AJM1
IER5L PUS7L B4GALT1 CTSA NCOA5 MRPS27 UBTD1 LYPLAL1 AGAP3 PMVK POLR1B UIMC1 KRT18 BMS1P4 CSK WFDC3 TRIM52 PTS MIR3158-2 ARMC9 NDUFB9 POMT1 COX7A2 SNHG3 RAB7A
CFAP210 EIF2A POGLUT2 EPN3 TPST1 TMEM87B HMGXB3 SRSF8 SRSF6 TMEM248 MARK2 DPM2 ASB5 CFAP119 SGSM2 NIPSNAP3A SNORD24 ADPRH TBC1D9 ZEB1 ARPC5 CCDC51 LINC00471 BAG1 MACO1
DCAF7 PLD6 PLEKHB2 KHDC1 MIR3654 STRADA SLC17A9 ARPP19 SH3GL1 NFKB1 PLEKHD1 DPY19L2P2 NFKBIB KDM7A PEX1 ORC4 DNAJC5B CCDC150 LSM11 PLEKHO1 ANXA11 SNORD2 CMTR2 SIK2 MAP3K5
STIL HSD17B7P2 VWC2 CERS6 MYO1G SMARCD1 NOP10 BLOC1S2 DDN GTF2A2 ATOSB CCDC71L SUPT16H CYLD INPP5F HINT1 RAD52 DHX57 PTTG1 COX16 LRRC27 GTF2I ZNF500 TMC6 FCRLA
DUSP14 SYS1 ZW10 IFT52 METTL1 RAB11A SEPHS1 AP1AR GPR63 FXN TMEM263 CLPX LOC100133091 MIR425 UQCC1 HPDL SIRT4 LOC100130264 NHLRC2 NOP9 ODR4 LMO2 RFT1 LCORL SFXN2
DDX18 FOXK1 ZNF622 CCDC42 CAD USP49 SIRT5 ABCA5 IARS2 N4BP2 CNOT2 OSBPL8 CHMP4A DAPP1 ATF7IP GFI1 GARS1 SLC1A5 KLLN RNU4ATAC PPY CYSRT1 FBXO8 ZNF815P NEK2
HECTD1 ZNF2 FOXO1 ANLN FASTK ZNF563 DCPS NXT1 DYNLRB2 NFIC LAMB3 ZFP90 D2HGDH RGS2 ATP8B2 ADAT3 TBK1 FUBP3 PAN3 KPNA4 CSAD PHF24 CFAP97 SNORA37 FNTB
H3C12 MLH1 PEX3 PTCD3 VKORC1 DNAJC10 LYN EFL1 PNISR KIF5B CHMP2A IPO13 HLTF MB21D2 PGAP6 EBI3 B4GALT7 VRK1 FLYWCH2 DGKD LRP6 MYLIP ZNF451 QTGAL XKR9
SNORD1B DDAH1 SNORD58B MCRIP2 C11orf71 ZNF510 PCBP1 JTB MAGEF1 NICN1 SIPA1L3 LOC100499194 GARIN5A TMOD1 PKN2 RWDD1 LYSMD3 SLMAP MBOAT7 MIR3668 ZNF653 NFE2L2 CENPQ NDUFAF2 DDX11L10
NEURL2 SMIM3 TRPV3 RLIM GSTK1 TMCC2 ITGB3 SF3B6 STAT5A KTI12 SESN3 DDX51 CAPN1 FYTTD1 CYTH4 SETD6 BRCA1 SNORD36A HSD17B4 LOC100130093 LOC100507346 JOSD2 UNC79 RANBP10 DDX49
ZNF780A ZNG1F IFRD2 ANP32E ANAPC15 HYPK NTAQ1 LYRM2 P2RY11 MCM3 MBTPS2 PSMC5 TM2D3 TBCA ST13 PSMA3 MIR2861 MACROD1 TALDO1 OLMALINC MED13 NBR2 PRR11 EIF1AX EGR2
CALM3 WDFY2 CAHM HTT LCLAT1 PTP4A2 WRAP53 ANKZF1 ACSL1 ZCCHC8 ULK4 UBALD2 HABP2 AGBL5 ZFP30 KCNAB2 NOXA1 ALDH1B1 TSR1 CDC7 MBD5 DYRK1A APOO FUNDC2 ZDHHC17
CASP10 TRIM44 CEMP1 SNORA32 ALDH3A1 BUB3 TRIP11 ING4 DRG2 PBRM1 GPCPD1 F8A3 CLCN7 CORO7 XRRA1 ATP5MG FES ANKRD11 COP1 CKAP2 MIR1539 ZNF391 FAM161B C6orf89 OPN5
RALY TMEM14C CDADC1 ZNF829 TRIM56 ALG10B ZNF777 EFNA5 RNF103-CHMP3 AP3B1 MIS18A EAF1 GPATCH2 MOAP1 LRRIQ3 GALE S1PR4 SLC30A9 ARAF HILPDA EGFEM1P TARP PABIR2 SGTB TTPAL
HGS PMS2P4 AP1G1 GLO1 MIR155HG NUDT21 C3orf62 CCL3L1 TTLL12 KLF9 SNORD36C CCNB1 VDAC1 IRGQ FBXO15 MTNAP1 ALG5 UQCC2 SLC39A13 LOC100506844 ARMC8 TMEM242 TMEM50B INTS13 PCNT
JOSD1 STEEP1 PSMD9 MBLAC2 CLEC2D CENPW GNAI3 TGIF2-RAB5IF RBM17 MATR3 MAD2L1 ZBTB25 KLKP1 PIGK RPP40 ZER1 LRRC14 ZEB1-AS1 GINS1 MAGEB10 C1orf159 ADRB1 APOBEC3B BCL3 PRXL2B
MRPL57 S100A11 APP SRRT MEGF8 LNPEP NABP2 TBC1D15 FBXW7 NAA16 TCF7 IGFBP3 SHTN1 RBM47 BCL11A USP42 IFT57 MRPL40 FAHD2A DUSP4 MGAT1 COPS5 CCDC80 SMC4 PPP1R2
FAM156A AP2B1 SLC16A1 LOC285847 RNF145 PCK2 HMBOX1 XPA ALKBH3 ZZEF1 AKR1B15 GPR132 TULP3 ZNF830 WHAMMP2 RRAGA PARP10 MPV17 SCRIB SNX5 BORCS5 HEXD TRAPPC13 SLC25A37 MAPK1
ZNF672 PITPNA KLHL27 TNFRSF10B FAM221A YTHDC1 PTEN BASP1 KATNB1 PDIA4 LOC100128682 TEX2 VPS72 ZC3H8 PACRG RASA4CP TP53INP1 POMP LOC100506746 NDUFB11 TRAF7 MIR423 SUCO ACTN3 CCNK
RAB43 CCNA2 LRRC37A3 CEP290 CDK16 SLC35E2A PUS10 RAD51AP1 CHPF2 TCTN1 PPP1R3F YBX1 ATP5MC1 DBR1 LAP3 MCM10 MIR3913-1 RHOB FOXA3 NIT1 ZNF34 VASH2 FGF11 TSEN34 MIEN1
PTRHD1 SDHAF1 PALD1 H1-10-AS1 MIR4453 USP35 TM9SF2 CIB3 DCAF4 CCDC73 WDR5 PPM1M LETMD1 EIF3G ARL2-SNX15 SNHG12 NUF2 HNRNPA1L2 TRNAU1AP FEM1B SLC30A5 RNF32 CRIP1 XAB2 ZNF562
SMN2 GNPAT RIF1 FAM86HP NKAP LGI4 CERCAM ARHGAP11B TREM1 KLF16 FAM167A KPNA3 ATF3 PLEKHM3 PGM2 DDX47 AAMDC THEM4 PSMB4 FAM50B KIAA1191 ZNF519 SLC71A2 GMPR2 UBXN4
MED24 HMX3 ACAP2 ARFGEF1 ZNF846 CHEK2 DEPDC5 THADA PPFIBP1 PCBD2 SDAD1 CRB2 EIF3D PNMA1 NIPSNAP3B YRDC PKN3 SNORD1C TBL3 NME1-NME2 TBCD TMEM223 GLRX5 TLE3 ZMAT3
RPGR PINK1 H3C8 LINC00235 AGR2 ADPRS IFITM2 CREBRF NOP53 GET3 LMNB1 HSPB9 CPEB4 FBXO43 KIF22 PTPN4 TIPARP-AS1 ZNF675 SLC25A44 DPY30 GTF2H1 MIR3651 STAU2 RPL18 ABCF2
NUCKS1 RNF44 MRTO4 FASTKD3 TICAM2 LYRM7 HSPBP1 PGK1 EMC8 VSIR NMI SLC66A3 ERI2 PLAA C6orf52 VTRNA1-1 IGHMBP2 SLX1A-SULT1A3 PPM1K AMOTL2 DENND1B TFDP1 NAA50 PCF11 MTX1
ZBTB41 SLC12A9 LOC143666 ZMYM5 BCCIP ACACA CEP85 ZC3H6 C5orf15 OGDH SLC25A19 ZMYND10 MC1R LPCAT3 TNFAIP8L2-SCNM1 SAMD1 SNX17 STAT3 ZNF786 SLC14A1 CDK7 NMUR1 OTUD3 PIK3R1 TAGAP
ST8SIA4 EIF3H TICRR MAPKAP1 ABHD13 FOXD2 EPM2A MLKL COMMD3 LOC100268168 PXYLP1 PPP6C GCLC PAK1IP1 OSBP SCIMP LOC100289511 DCAF6 GRAPL MTHFD1 LTV1 CHUK HNRNPH3 CLECL1 HNRNPM
PLEKHN1 KRTAP2-2 SLC39A14 NAXD ZNF487 LOXL4 CYB561A3 SAMD14 KHNYN KCNG3 BTK LYST C9orf40 HRAS SSNA1 TES ZNF133 MBD4 WDHD1 NR6A1 AMDHD1 ACYP2 TSLIG3B MRPS17 CDH24
LOC100507634 SLC29A3 KIAA1328 NUFIP1 BDP1 SPTB GNB1L BCL2L11 SLC35E3 MIR4521 CENPS CRACR2A VCL PLS3 PSMA3-AS1 DAD1 RBBP8NL PQBP1 HNRNPK CHKA C16orf46 WRNIP1 PDAP1 ARL15 RHOF
TMEM147 CCNDBP1 PTGES3 FZD1 DRC2 SLC20A1 UNC50 ALMS1 TMEM183BP AAR2 FOSL1 RPL36 DNAJC21 DLK2 ZNF587 AP3S2 ARHGEF5 ANKRD42 MIR4439 UBXN1 CEP250 SON EVI2B CAVIN3 NLK
SNORA33 CIDECP1 NVL PPFIA3 ZNF747 CDHR2 LOC100131655 RAP2B NSRP1 SMIM7 UPK3B MAFB FLJ42351 SLC39A6 ZNF100 NUP93 TOR1AIP2 MDH2 PHIP PTK6 RGS5 MIR3188 CAP2 RAB3GAP1 ZNF638
ELP6 JRKL RFC5 CHCHD2 TGFB1 SECISBP2L RPS28 RFFL HIBADH LRRC28 H3C13 TMPO CAPNS1 EIF6 GPR108 CRLF2 CLEC16A TMF1 FAHD1 TMEM14B DHRS13 MRFAP1 ATG13 CD22 ZCCHC4
SLC16A11 DMXL1 MIR4741 NOD1 IQSEC1 MTMR2 LETM1 PSMG4 ARID4A CWF19L1 MIR3193 GAN TPCN1 LOC100289495 NUBP2 HAUS5 HERC6 FMN1 MIR933 CSF2 GNG5 ZNF724 SERPINA3 SMIM20 TMA16
TMEM82 DBIL5P ANKRD1 SLC30A1 SF3B5 SIT1 ABHD11 ZBBX SNORD65 MRPL30 SNAPC1 UCP2 DPCD LOC400548 WHAMM TATDN3 TNFSF15 TMED5 ABTB2 CILK1 TMEM63A GLIPR1L2 TOMM40L METTL15 MRPS31
AP1S2 CDCA2 UBA2 ANXA7 TTLL4 TAB2 HCRT MIR130B STX16 B3GNT7 TRIP13 PUSL1 PPP4R2 ARHGAP10 IPO11 BORCS7 NOL9 ZNF260 RNF138 STEAP1 RBM14 SNRPA OST4 LCK FBXW9
MYO15B PSMD11 RRAGC INTS2 DNAJC22 H3C3 LRRK1 POLR2I DUSP2 ACTR3C HAGH LDHB MBNL1 SLC35E4 MTMR9 IKZF3 PPM1L BTG1 GREB1 SLC44A1 RNF103 TINF2 MTHFD2 SRD5A3 SLC29A2
BPHL SLC25A3 MIR200C XIST H2AC21 MAP7 KCNE1 GOLGA5 CCPG1 WASH7P EPC2 CCDC86 DDX1 CST6 COPB1 FSTL3 COQ8B DNAJB14 SNORD45A SNX11 FAM27B MIR320A MISO1 C2orf42 PDCD11
FAM114A2 SNORA26 SH2D3A RAB20 KCNQ5 ZNF282 LRSAM1 COPG1 TGIF2 MIR4659A RTKN2 METTL8 TUBGCP6 ALOXE3 SMIM14 CD79A TGFA BBLN SGK3 F2RL3 PEF1 JRK DNPEP CCDC146 ELOF1
LOC100506548 ATP1A1 DNA2 GLIS3-AS1 TMEM250 POP7 PEX14 SCAMP2 MBTD1 FGF9 LOC100287944 AP3M1 PBX2 C10orf88 NUAK2 RBM18 NPR1 SERTAD4 CORO1A EXOSC9 SLC35B1 RNF25 PGD PPIL2 LSG1
WDR11 MIR1204 PIGB CCDC107 RELB CCDC144BP UEVLD MPC1 SULT2B1 CDS1 TRIAP1 IARS1 SINHCAF METTL25 PPWD1 CHST2 STK33 WDR5B TSPYL1 SRRD ZUP1 CIMIP5 SCARF1 ZNF428 PSENEN
PTGIR HSPA5 SERF2-C15ORF63 YY1 AP1G2 ZBTB32 TPD52 CACNA1E CIART MIR4710 ZNF221 PAFAH2 UBE2N DPYSL5 TNFRSF12A SMARCA5 FAS TUBB2B TRIM11 SLC2A1 SNORA61 RAB11B ARFGAP2 RPA2 DHX35
KAT5 NUP88 MBP RPL35A NBN CYREN RBM4B UMODL1 GSS MAN2B1 MRPL3 MAP3K12 CIPC DRC8 IP6K1 UQCC6 BST2 METTL18 THAP6 RHEX CNPY4 PCDHGA11 KDM5B TNFAIP1 TOMM20L
ERAP1 VMAC TSEN15 SGSH SNRPD2 ARF3 BUD13 NSMCE4A SPAG1 FKBP1A-SDCBP2 LOC286059 ATG3 RAB8B MZT1 KIF4A FGD6 ZBTB21 PER2 NEK4 VAC14 COG1 ENOSF1 HMSD PPP3CA-DT INPP5D
BOLA2 EFCAB12 IFT27 DIMT1 PRORP ZFP69B UBE2E1 MYD88 GIMAP8 NCALD PAN3-AS1 MUC17 DNASE2 FSAF1 MRPS33 ASF1B PGAP2 BCAP29 IDH3B MTMR14 ZNF623 NRXN3 CHRNA6 XPOT EMC4
CMTM3 CBFB GM2A TRIM38 TMEM68 ZNF165 ALG9 KLRD1 CPSF3 NRROS HECTD2 SF3A2 SKP2 LOC100506083 CDC37L1 SLC7A5 SLC30A6 GMPPA MIR548Z TWSG1 ZNF22-AS1 LOC643770 LPXN UQCC5 DIAPH1
SFMBT2 RUBCNL PDRG1 NAA35 COA6 H2AC20 ATP7A ZFP36 SPTLC3 IFT38 NR4A2 COMMD3-BMI1 FAM90A1 KLHDC10 ERLEC1 ZNF107 CNIH4 TIMMDC1 CAMP ACSF3 TGS1 RNF11 CDT1 TMEM183A ANKRD13A
MRPS24 CD79B LENG9 ZMYND12 H3C1 NIP7 EMSY DEPDC4 LOC100507564 DRAP1 ANKRD37 SEMA4C EHD1 WASL CYBC1 TBC1D25 NKIRAS1 KIF18B RNF213 TMEM258 SLC4A2 LOC100507156 PTCD1 TMBIM4 DMAC2L
AFF3 CNPY3 ACSS1 SF3B2 C2orf69 TADA2A PTPN11 TRIM8 LRIG2 TIGD7 KIF1B CIB1 COA5 BCR RTN4IP1 THAP10 TRAFD1 CBX1 MNS1 GAS5 STX17 C8orf44 RETSAT UST ABCA17P
FLJ37035 IRAG1-AS1 DSTYK AK4 IL12A DUSP5 ZNF174 COPS2 LGALS14 UGGT2 RPAP3 NT5DC1 HPD STYX SNORA11B CBX5 CDK1 C1orf35 CCDC28A UBN2 FAM204A AIMP1 LARS2 PRDM10-DT STX18
TMEM150A NT5DC3 KLC2 EIF2B4 UFL1 RTF2 PRPF38A CWC22 RTKN ABHD18 ZMAT2 TTLL3 PADI3 NDUFC1 MIR4453HG ILF2 CYB5D2 ATP6V1G2 VAMP1 GPR19 ISG20L2 MRPS21 PCNA-AS1 ADA POT1
EEF1A1 ZNF646 SHOX2 SLC25A53 TSACC SNORD49B STK38L NME7 JUP SMIM13 CSF3 CSF1 KDM4A C1GALT1 TOE1 RAD9A CDKN2C PIP5KL1 NECAP2 RABGAP1L BBC3 SPMIP4 PON2 MIR3180-3 PLEKHH3

Link: http://www.ncbi.nlm.nih.gov/gene/2305
